Organism: Homo sapiens
Source: miEAA, NPInter mature

microRNAs (29):
hsa-miR-223-3p, hsa-miR-5688, hsa-miR-450a-1-3p, hsa-miR-4735-5p, hsa-miR-1306-3p, hsa-miR-4429, hsa-miR-495-3p, hsa-miR-18b-5p, hsa-miR-532-3p, hsa-miR-342-3p, hsa-miR-320c, hsa-miR-493-5p, hsa-miR-376c-3p, hsa-miR-142-3p, hsa-miR-144-3p, hsa-miR-211-3p, hsa-miR-409-5p, hsa-miR-106a-3p, hsa-miR-18a-3p, hsa-miR-320b, hsa-miR-188-3p, hsa-miR-196b-3p, hsa-miR-320d, hsa-miR-424-5p, hsa-miR-642a-5p,
hsa-miR-450b-3p, hsa-miR-204-3p, hsa-miR-6866-3p, hsa-miR-6835-3p

microRNA set: CTA-14H9.5
